ZNF85 (zinc finger protein 85)
Homo sapiens, ChEA3 tissue library, breast

Content: genes co-expressed with the factor in samples of this tissue

Co-expressed genes (300):
RP11-705C15.2 CFAP54 NSUN3 HINFP PRORSD1P CYSLTR1 MGAT4EP IL23R TNFRSF9 FTLP6 STARD8 FZD3 ZNF124 OR7E33P ADAM3A AKAP5 SLC12A6 AC011742.3 ZNF805 HMGN1P10 DYDC1 ZNF620 TMPRSS12 UBXN7 SLC26A8
GTPBP8 RP11-950K24.2 AC019084.7 RP11-290L1.4 POLR3KP1 MMS22L TAF1L RP11-812I20.2 ZNF100 ZNF708 RCL1 OR9H1 RAB42 UNC13C CTC-559E9.9 TRA2A AL358852.1 FBXO42 RP1-228P16.1 NRBF2P5 PLCXD2 MTRF1LP1 ZRANB3 RP11-586D19.1 ZNF726
CRIPTO SHISA9 RBPMS2P1 ZNF765 RP4-612C19.1 ZNF566 NKAP ZNF674 RP11-802O23.4 MSS51 ZNF28 ASPA ZNF681 TIMM8BP1 HELB SCAI ZNF225 CCDC38 METTL6 ZNF844 ACRV1 IFNA1 RP11-402G3.5 ANXA13 AC012314.19
ZNF583 CFAP69 PAPOLG RP3-391O22.3 EMC4 RP11-111M22.2 NPAP1 ZNF492 AP4S1 ZNF429 ZNF724 ZNF250 ZNF549 NBPF3 MORN3 ZNF550 ZNF519 EFHC1 OTUD6A FNDC7 NBPF1 ZNF738 RP11-15J10.8 KIR3DX1 SLC7A14
AC017081.1 AC017081.3 CCDC30 ZNF430 RP11-51L5.5 ZNF43 AK4P4 RP11-79M21.3 MFSD8 ZNF737 ENPP7P8 ZNF543 CA5B OLA1P3 CCNB3P1 ZBTB8B ZNF440 RFTN2 PTPN4 HSD17B2 ASB18 AP000654.5 ZNF675 TMEM116 ZNF714
RP11-362F19.2 ZNF383 MCF2L2 RP11-480I12.9 TRMT9B SLC60A2 TOGARAM2 CTD-2552B11.3 ZNF280D CLNK RP11-365F18.6 LRP2BP GOSR1 ABRAXAS1 AC025335.1 OR7D2 ATP6V0A2 ALG11 ZNF554 RP5-1061H20.3 RP11-169L17.3 IZUMO1 RP11-325E14.5 ATP8B3 DDX43P2
ZNF286B GTF2IP7 RP11-308D16.2 CCDC127 NOS1 POU5F2 IFT38 ZNF713 ZNF774 THAP6 PITPNA GOLGA8R ZNF283 CFAP52 ZNF468 GEMIN6 SLC27A5 TM2D3 ZNF878 RP4-800G7.3 RP5-1063M23.3 ZNF480 CA5A AC007229.3 SCIMP
MTO1 COQ6 PKNOX1 RNF125 RP11-455G16.1 ZNF843 NR5A2 ZNF850 WDPCP AFG2A FBXO48 AGBL1 FSD2 SLC16A10 CCDC125 CYB5R4 ZNF564 SNX29P2 UQCRHL PIGP ACOT11 C8orf34 AOAH HAUS3 GVQW1
ZNF442 NLRP12 ZNF826P DBIL5P2 KRT17P5 BCL2L15 CYB5R5 ZNF253 KIAA0825 ZNF345 RNF115 ACBD7 PNLIPRP1 PAAF1 FGF13 TRIM60P16 ARHGAP42P5 AL023806.1 LRTOMT PLXDC1 ZNF143 CCDC27 XPNPEP3 ZNF716 TYW5
INO80C ZNF793 ZKSCAN3 TPM3P9 RP11-74M13.4 ZNF506 HELQ FYB2 ZFP30 TUBGCP4 ZNF766 RP11-339B9.1 ZIK1P1 RPS6KA5 CFAP418 ZFP14 RAD51D HYKK NCBP3 IDO2 PHKG2 NME6 BMPR1A ANKUB1 DNAI4
ZNF619 ESCO2 KLRD1 SLC4A5 GALR1 ZNF562 AL023875.1 FOXL2NB DNAL1 RP11-346C16.4 TMEM236 TNKS2 KCNV1 CPNE6 ZNF493 ART4 KRABD5 DRC8 PPM1M MEIOC RPS3AP12 ZNF568 SCN3B DELEC1 ZNF891
PDP2 DCC SMIM8 JAML CSPG4P12 ZNF483 ZNF556 DEF8 PCDHGA8 ZNF93 FBXL2 ONECUT3 DIP2C-AS1 GPALPP1 UNC80 PDE6B XRCC2 FOXO3B LHX8 GADL1 EFCAB11 VWC2 RP11-506B6.7 DMAC2L XRN1
